Cell type: Naive T(Th0) cell, Ovary, Granulosa cell tumor
Species: Homo sapiens
Database: CellMarker 2.0
Cell Ontology: CL:0000898
Papers: Ovarian granulosa cell tumor characterization identifies FOXL2 as an immunotherapeutic target. JCI insight 2020 (PMID 32814714)
Tissue: Ovary
Condition: Granulosa cell tumor

Marker genes (2):
- CD27 (CD27 molecule): experiment (PMID 32814714)
- CD45RA: experiment (PMID 32814714)
